Organism: Homo sapiens
Source: miEAA, GO Annotations indirect mature

microRNAs (52):
- hsa-miR-1236-3p
- hsa-miR-1277-5p
- hsa-miR-185-5p
- hsa-miR-3125
- hsa-miR-3159
- hsa-miR-3163
- hsa-miR-335-5p
- hsa-miR-3613-3p
- hsa-miR-370-3p
- hsa-miR-3916
- hsa-miR-4641
- hsa-miR-4643
- hsa-miR-4753-3p
- hsa-miR-4789-3p
- hsa-miR-548a-5p
- hsa-miR-548ab
- hsa-miR-548ad-5p
- hsa-miR-548ae-5p
- hsa-miR-548ak
- hsa-miR-548am-5p
- hsa-miR-548ap-5p
- hsa-miR-548aq-5p
- hsa-miR-548ar-5p
- hsa-miR-548as-5p
- hsa-miR-548au-5p
- hsa-miR-548ay-5p
- hsa-miR-548az-5p
- hsa-miR-548b-5p
- hsa-miR-548bb-5p
- hsa-miR-548c-5p
- hsa-miR-548d-5p
- hsa-miR-548h-5p
- hsa-miR-548i
- hsa-miR-548j-5p
- hsa-miR-548n
- hsa-miR-548o-5p
- hsa-miR-548t-5p
- hsa-miR-548w
- hsa-miR-548y
- hsa-miR-559
- hsa-miR-615-3p
- hsa-miR-6515-3p
- hsa-miR-653-5p
- hsa-miR-6809-3p
- hsa-miR-6859-5p
- hsa-miR-6869-5p
- hsa-miR-6882-3p
- hsa-miR-6893-3p
- hsa-miR-8485
- hsa-miR-874-3p
- hsa-miR-877-5p
- hsa-miR-889-3p

microRNA set: urea transmembrane transporter activity (GO:0015204)
